GO term: conversion of seryl-tRNAsec to selenocys-tRNAsec
Species: Xenopus tropicalis
Database: Gene Ontology annotations
Description: The modification process that results in the conversion of serine, carried by a specialized tRNA(ser) (which can read a UGA anticodon), to selenocysteine.
Identifier: GO:0001717
Parent terms: is a charged-tRNA amino acid modification
Aspect: biological process
Evidence codes: IEA electronic annotation; ISS sequence or structural similarity

Genes annotated directly (1):
- sepsecs (Sep (O-phosphoserine) tRNA:Sec (selenocysteine) tRNA synthase): acts upstream of or within, IEA; ISS
